Aphanothece halophytica: curated Gene Ontology annotations
Source: UniProt-GOA
Evidence codes: EXP inferred from experiment; IDA direct assay

calcium:proton antiporter activity (molecular function, GO:0015369)
- Q75XW3 (Ca(2+)/H(+) antiporter): enables, IDA PMID:14559898

dimethylglycine N-methyltransferase activity (molecular function, GO:0052729)
- Q83WC3 (Sarcosine/dimethylglycine N-methyltransferase): enables, IDA PMID:12466265

glycine N-methyltransferase activity (molecular function, GO:0017174)
- Q83WC4 (Glycine/sarcosine N-methyltransferase): enables, IDA PMID:12466265

sarcosine N-methyltransferase activity (molecular function, GO:0052730)
- Q83WC4: enables, IDA PMID:12466265
- Q83WC3: enables, EXP PMID:12466265

plasma membrane (cellular component, GO:0005886)
- Q75XW3: located in, IDA PMID:14559898

calcium ion transmembrane transport (biological process, GO:0070588)
- Q75XW3: involved in, IDA PMID:14559898

glycine betaine biosynthetic process (biological process, GO:0031456)
- Q83WC4: involved in, IDA PMID:12466265
- Q83WC3: involved in, IDA PMID:12466265

methylation (biological process, GO:0032259)
- Q83WC4: involved in, IDA PMID:12466265
- Q83WC3: involved in, IDA PMID:12466265
